# LMX1A (LIM homeobox transcription factor 1 alpha)

Organism: Homo sapiens
Source: ChEA3 tissue library, muscle
Content: genes co-expressed with the factor in samples of this tissue

Co-expressed genes (300):
CIMIP1 APOC3 AFP STOML3 APOA4 FGG TF FGA WNT8B DRC1 APOA1 AHSG WNT3A TEKT1 ORM1 H1-3 H2AC18 ADAMTS19 FGB SLC22A7 H2BC9 RP11-404G16.2 GNRH2 LIM2 H2AC7
H2AC8 UNC93A H4C6 OTX2 TTI2 GSTA3 H3C11 FREM2 CES1P2 FEZF1 PPM1H H3C4 ASCL4 TTR BLTP3A NELL2 H2BC5 H3C7 H3C6 PLG SPAG6 H2BC14 APOB H3C8 RP11-1180F24.3
H3C2 F2 APOC4-APOC2 OLFM3 HPX SKIDA1 APOA2 TPI1 FOXJ1 H1-2 DPEP1 SLC2A14 CD300A ASGR2 DNAI2 H2BC8 WDR38 H2BC18 H1-4 CFAP52 PRODH2 ZNF124 H2BC21 ANKRD66 H2BC7
H2AC17 KIRREL2 H4C11 UGT2B11 RBM46 GP9 PPP1CC SACK1A H3C12 CLEC19A GBA3 GSTA2 PPP1R17 C8B TACSTD2 CGA SOX1 PLCH1 SERPINA6 ZMYND10 ACVR2B H2AC21 TEKT2 TULP1 H2BC12
SERPINA1 H2BC12L H2BC6 WNT1 C20orf202 SLC17A1 SLC2A7 LHX5 CREB3L3 SLFN14 CDKN1B EEF1E1-BLOC1S5 H2BC15 H2BC3 DDX11L16 CRH SACK1B RNF126P1 KRT28 C7orf33 PKD2L1 SERPINC1 RP11-638L3.4 BNIP3 SDR42E2
CHCHD3P3 RP11-339F13.2 ZBBX ATXN7L3B AC015922.5 H1-5 YPEL5P3 GSTA7P PCDHB5 ENPP7 HBZP1 ALDOB H2AC13 SETP7 RBM43P1 KCNMB2 POU2F3 ABHD17AP4 UGT1A9 CH17-39B16.2 RP11-400G3.5 RP11-795H16.2 RP11-644F5.15 MIA-RAB4B TET1
TRAT1 C6orf118 RP11-167N4.4 RSBN1 LGALS16 RP11-435I10.5 RP11-613M5.1 MEP1A HMGB3P2 TRBV30 HES1 HNRNPCL4 XXBAC-B33L19.15 DPY19L2P3 CXCL17 CT55 DNAI1 TM4SF4 SP5 RPS3AP33 MEP1B RP11-382N13.3 AC092066.6 GRK1 AXIN2
IFITM5 FGF4 CSH1 COL2A1 H4C9 FAM81B H4C16 SLC22A6 MTRNR2L12 DNMT3A SUMO1P4 RP11-290H9.2 PHB2 U91328.2 FAM221B FZD3 SLC39A12 CALR3 PCDHAC1 RNF150 ZSCAN2 ZBTB10 HAUS6P3 CTD-2006C1.10 CROCC2
UGT1A10 RFPL4AP6 BTBD17 SPMIP6 AP001258.5 DIO1 CFAP276 GPI H4C13 POU2F1 H2BC26 CSRNP3 H3C10 ARMC3 UGT2B10 FCGR2A WNT2B ING1 RP11-561N12.8 TCEAL5 RP11-108O10.8 KDM3A H2AC11 LRRTM1 CDKN1C
RP11-727F15.14 CH17-270A2.2 SLC2A3 PAX6 LIX1 MS4A5 PGC AC255093.1 NSUN7 FASLG CFAP210 HNRNPA1P12 H3C13 MAP3K1 HMGCLL1 KIF20A RP11-578F21.2 CTD-2561J22.3 H4C5 HMGB3P22 DMP1 TRH RLN2 RPL7P46 CTSE
DUSP16 RP11-54F2.1 FKBP6 DMRT2 VWA3A NFE2 RP11-540D14.8 RP11-305B6.1 HEY2 AC004386.4 AKAP14 SPP1 SETP5 CRB2 KCNJ8 CRYBG2 MUC15 CRKL NCCRP1 CLDN19 PFKFB4 DCP2 H2BC17 H2BC11 EMX2
MMRN1 TOP3BP1 PDE6G PLBD1 EPB42 CTD-2207L17.1 GJB1 KRT72 MSX2 P2RX3 SLC25A3 HNRNPA1P15 FAM162A KRT17P1 RP11-468E2.6 AC091492.2 RP11-453E17.4 RAP2CP1 METTL15 ZNF324B NUDT4B NUDT4P2 ERVV-1 PRG2 RP11-54D18.2
